# cellular response to radiation

Organism: Homo sapiens
Source: Harmonizome dataset GO Biological Process Annotations 2025
Set type: biological process
Association: gene-biological process associations from curated gene annotations
Measurement: association by literature curation

Any process that results in a change in state or activity of a cell (in terms of movement, secretion, enzyme production, gene expression, etc.) as a result of an electromagnetic radiation stimulus. Electromagnetic radiation is a propagating wave in space with electric and magnetic components. These components oscillate at right angles to each other and to the direction of propagation. (Gene Ontology, GO_0071478)

Genes (48):
- BABAM2 (BRISC and BRCA1 A complex member 2)
- BARD1 (BRCA1 associated RING domain 1)
- BLM (BLM RecQ like helicase)
- BRCA1 (BRCA1 DNA repair associated)
- BRCA2 (BRCA2 DNA repair associated)
- BRCC3 (BRCA1/BRCA2-containing complex subunit 3)
- CDPF1 (cysteine rich DPF motif domain containing 1)
- CLOCK (clock circadian regulator)
- CNOT12 (CCR4-NOT transcription complex subunit 12)
- ECT2 (epithelial cell transforming 2)
- EEF1D (eukaryotic translation elongation factor 1 delta)
- FIGNL1 (fidgetin like 1)
- GADD45A (growth arrest and DNA damage inducible alpha)
- GPR52 (G protein-coupled receptor 52)
- GPR88 (G protein-coupled receptor 88)
- GRB2 (growth factor receptor bound protein 2)
- HUS1 (HUS1 checkpoint clamp component)
- IFI16 (interferon gamma inducible protein 16)
- INO80 (INO80 complex ATPase subunit)
- INTS7 (integrator complex subunit 7)
- KDM4D (lysine demethylase 4D)
- LIG4 (DNA ligase 4)
- MAPK14 (mitogen-activated protein kinase 14)
- NSMCE3 (NSE3 component of SMC5/6 complex)
- OPN1LW (opsin 1, long wave sensitive)
- OPN1MW3 (opsin 1, medium wave sensitive 3)
- OPN1SW (opsin 1, short wave sensitive)
- OPN3 (opsin 3)
- OPN4 (opsin 4)
- OPN5 (opsin 5)
- PRPF38B (pre-mRNA processing factor 38B)
- RAD51 (RAD51 recombinase)
- RAD51AP1 (RAD51 associated protein 1)
- RAD9A (RAD9 checkpoint clamp component A)
- RAD9B (RAD9 checkpoint clamp component B)
- RGL4 (ral guanine nucleotide dissociation stimulator like 4)
- RHNO1 (RAD9-HUS1-RAD1 interacting nuclear orphan 1)
- RHOB (ras homolog family member B)
- RHOD (ras homolog family member D)
- RRAD (RRAD, Ras related glycolysis inhibitor and calcium channel regulator)
- RRH (retinal pigment epithelium-derived rhodopsin homolog)
- SIRT1 (sirtuin 1)
- SPIDR (scaffold protein involved in DNA repair)
- SWI5 (SWI5 homologous recombination repair protein)
- TANK (TRAF family member associated NFKB activator)
- TNF (tumor necrosis factor)
- TP53 (tumor protein p53)
- TRPM1 (transient receptor potential cation channel subfamily M member 1)

Link: http://amigo.geneontology.org/amigo/term/GO:0071478
